Organism: Mus musculus
Source: Mouse Genome Informatics, Mammalian Phenotype annotations of single-gene genotypes

Genes whose perturbation gives this phenotype (9):
- Gab2 (growth factor receptor bound protein 2-associated protein 2): Gab2<tm1Thir>/Gab2<tm1Thir> PMID:11861309
- Il3 (interleukin 3): Il3<tm1Glli>/Il3<tm1Glli> PMID:9510253
- Mcemp1: Mcemp1<em1Jngj>/Mcemp1<em1Jngj> PMID:37041174
- Ndst2 (N-deacetylase/N-sulfotransferase (heparan glucosaminyl) 2): Ndst2<tm1Rls>/Ndst2<tm1Rls> PMID:19109198
- Pla2g3 (phospholipase A2, group III): Pla2g3<tm1Murm>/Pla2g3<tm1Murm> PMID:23624557
- Pla2g4a (phospholipase A2, group IVA (cytosolic, calcium-dependent)): Pla2g4a<tm1Jvb>/Pla2g4a<tm1Jvb> PMID:10220374
- Stat5a (signal transducer and activator of transcription 5A): Stat5a<tm1Mam>/Stat5a<tm1Mam> PMID:15947484
- Tpsab1 (tryptase alpha/beta 1): Tpsab1<m1>/Tpsab1<m1> PMID:19109198
- Tpsb2 (tryptase beta 2): Tpsb2<tm1.1Mfg>/Tpsb2<tm1.1Mfg> PMID:19109198

Phenotype: abnormal mast cell differentiation
atypical production of or inability to produce a cell that is found in almost all tissues, containing numerous basophilic granules and capable of releasing large amounts of histamine and heparin upon activation
Identifier: MP:0005462
Parent terms: is a abnormal mast cell morphology; is a abnormal granulocyte differentiation
